Organism: Homo sapiens
Source: Human Phenotype Ontology gene annotations

Genes with this phenotype in their diseases (4):
- MARCHF6 (membrane associated ring-CH-type finger 6): familial adult myoclonic epilepsy 3 (OMIM:613608)
- YEATS2 (YEATS domain containing 2): epilepsy, familial adult myoclonic, 4 (OMIM:615127, 2/2)
- SAMD12 (sterile alpha motif domain containing 12): epilepsy, familial adult myoclonic, 1 (OMIM:601068)
- STARD7 (StAR related lipid transfer domain containing 7): epilepsy, familial adult myoclonic, 2 (OMIM:607876)

Phenotype: Jerk-locked premyoclonus spikes
Jerk-locked averaging (JLA) is used to record the timing and distribution of brain activity preceding brisk involuntary movements such as those observed in patients with myoclonus. JLA is capable of revealing a premyoclonus spike in the absence of paroxysmal activity in the routine EEG.
Identifier: HP:0001351
Parent terms: is a Abnormality of central nervous system electrophysiology
